Organism: Homo sapiens
Source: CellMarker 2.0
Tissue: Undefined
Condition: Mycosis fungoides

Marker genes (2):
- CD14 (CD14 molecule): experiment (PMID 33968070)
- CD68 (CD68 molecule): experiment (PMID 33968070)

Cell type: Myeloid cell, Undefined, Mycosis fungoides
Cell Ontology: CL:0000763
Papers: Single-Cell RNA Sequencing Reveals Tissue Compartment-Specific Plasticity of Mycosis Fungoides Tumor Cells. Frontiers in immunology 2021 (PMID 33968070)
